Organism: Xenopus tropicalis
Source: Alliance of Genome Resources disease annotations
Evidence codes: IEA electronic annotation

Associated genes (6):
- fos (FBJ murine osteosarcoma viral oncogene homolog): marker via orthology, IEA based on FOS (Hsa)
- mapk8 (mitogen-activated protein kinase 8): implicated via orthology, IEA based on MAPK8 (Hsa)
- pmepa1 (prostate transmembrane protein, androgen induced 1): marker via orthology, IEA based on PMEPA1 (Hsa)
- pik3cb (phosphatidylinositol-4,5-bisphosphate 3-kinase catalytic subunit beta): marker via orthology, IEA based on PIK3CB (Hsa)
- pik3ca (phosphatidylinositol-4,5-bisphosphate 3-kinase catalytic subunit alpha): implicated via orthology, IEA based on PIK3CA (Hsa)
- mthfr (methylenetetrahydrofolate reductase (NAD(P)H)): implicated via orthology, IEA based on MTHFR (Hsa)

Disease: rectal benign neoplasm
An intestinal benign neoplasm located in the rectum.
Identifier: DOID:1984
Synonyms: neoplasm of rectum; rectal neoplasm; rectal neoplasms; rectal tumor; rectal tumors; rectum neoplasm
Parent terms: is a intestinal benign neoplasm; is a Colorectal Neoplasms
